# PD120613

Organism: Homo sapiens
Source: Probes & Drugs

Targets (10):
- ALOX15 (arachidonate 15-lipoxygenase): biochemical pActivity 4.8
- AMPC: biochemical pActivity 6.15
- CASP1 (caspase 1): biochemical pActivity 4.5
- CASP7 (caspase 7): biochemical pActivity 4.5
- LMNA (lamin A/C): biochemical pActivity 4.65
- MAPT (microtubule associated protein tau): biochemical pActivity 4.85
- POLB (DNA polymerase beta): biochemical pActivity 4.05
- TDP1 (tyrosyl-DNA phosphodiesterase 1): biochemical pActivity 4.7
- TSHR (thyroid stimulating hormone receptor): biochemical pActivity 4.6
- USP2 (ubiquitin specific peptidase 2): biochemical pActivity 4.9
